Gene set: Metal-dependent hydrolase, composite domain
Species: Homo sapiens
Database: Harmonizome dataset InterPro Predicted Protein Domain Annotations
Link: https://www.ebi.ac.uk/interpro/entry/IPR011059
Set type: protein domain
Association: protein-protein domain associations by sequence similarity to domain signatures
Measurement: association by computational motif search

Genes (9):
- AMDHD1 (amidohydrolase domain containing 1)
- AMDHD2 (amidohydrolase domain containing 2)
- CAD (carbamoyl-phosphate synthetase 2, aspartate transcarbamylase, and dihydroorotase)
- CRMP1 (collapsin response mediator protein 1)
- DPYS (dihydropyrimidinase)
- DPYSL2 (dihydropyrimidinase like 2)
- DPYSL3 (dihydropyrimidinase like 3)
- DPYSL4 (dihydropyrimidinase like 4)
- DPYSL5 (dihydropyrimidinase like 5)
